Organism: Rattus norvegicus
Source: Gene Ontology annotations
Aspect: molecular function
Evidence codes: IBA biological aspect of ancestor; IDA direct assay; IEA electronic annotation; ISO sequence orthology; ISS sequence or structural similarity

Genes annotated directly (2):
- Hmgcll1: enables, IEA; ISS; IBA; ISO
- Hmgcl: enables, IDA PMID:2573547; IEA; ISS; IBA; 1 more

GO term: hydroxymethylglutaryl-CoA lyase activity
Catalysis of the reaction: (S)-3-hydroxy-3-methylglutaryl-CoA = acetoacetate + acetyl-CoA.
Identifier: GO:0004419
Parent terms: is a oxo-acid-lyase activity
